p38
Homo sapiens, Harmonizome dataset GeneRIF Biological Term Annotations

Set type: biological term
Association: gene-biological term associations from literature-supported statements describing functions of genes
Measurement: association by literature curation

Genes (671):
ABCA1, ABCB1, ABL1, ACACB, ACKR3, ACSL4, ADAM15, ADAM17, ADCYAP1, ADIPOQ, ADIPOR1, ADM, ADORA3, ADRA1A, ADRA1B, ADRA2A, ADRA2B, ADRA2C, ADRB2, AGER, AGO2, AGT, AGTR1, AGTR2, AIF1,
AIMP1, AIMP2, AKAP13, AKT1, AKT2, ALOX12, ALOX15, ALOX5, ANGPT1, ANGPT2, ANXA1, APEX1, APLN, APLNR, APOA1, APOBEC3G, APOH, APP, APPL1, AQP3, AREG, ARHGAP1, ARHGEF2, ARID5B, ARPC5,
ARRB1, ARRB2, ATF1, ATF2, ATF3, ATF4, ATF6, ATM, ATP6V0C, ATR, AXIN1, BAD, BAX, BBC3, BCL2, BCL2L1, BCL2L11, BCR, BECN1, BIRC3, BIRC5, BMP2, BMP4, BMP6, BMPR1B,
BRAF, BSG, C1QBP, C3, C5, CA12, CALD1, CAMP, CAPN2, CARD8, CASP1, CASP2, CASP3, CASP8, CASR, CAV1, CCAR1, CCDC134, CCL17, CCL2, CCL20, CCL22, CCL27, CCL5, CCN1,
CCN2, CCN3, CCN4, CCNB1, CCND1, CCND2, CCR1, CCR2, CCR5, CCR7, CD14, CD209, CD244, CD38, CD40, CD40LG, CD44, CD63, CD86, CD93, CDC20, CDC25B, CDC42, CDC7, CDH1,
CDH13, CDH5, CDK4, CDK5RAP3, CDKN1A, CDKN1C, CDKN2A, CEBPA, CEBPB, CEBPG, CENPW, CERS5, CFLAR, CFTR, CHEK1, CHEK2, CHFR, CHGA, CHRNA3, CHTF18, CHTF8, CLDN7, CLEC2D, CMA1, CNR1,
CNR2, CNTROB, COP1, CREB1, CREG1, CRP, CRTC1, CSF2, CSF3, CSK, CSNK2A1, CTSB, CTSK, CX3CL1, CXCL1, CXCL12, CXCL14, CXCL8, CXCR1, CXCR2, CXCR4, CYBB, CYCS, CYP2B6, DCTN1,
DDB2, DDR1, DDR2, DEFB103A, DEFB4A, DIABLO, DLG1, DMP1, DNAH11, DNAJC3, DSCC1, DUSP1, DUSP10, DUSP16, DUSP23, DUSP26, DYRK1B, E2F1, EDN1, EEA1, EGF, EGFR, EGR1, EHF, EIF1AX,
EIF2AK2, EIF4EBP1, ELANE, ELAVL1, ENPP2, EP300, EPS15, ERBB2, ERCC1, ERP29, ESR2, ETS1, ETV1, ETV6, EXOC4, F11R, F2RL1, F3, FAS, FASLG, FASN, FCER2, FDPS, FGF2, FGF7,
FLNA, FLOT1, FLOT2, FLT4, FN1, FOS, FOXO1, FOXO3, FPR2, GADD45A, GADD45B, GADD45G, GATA1, GATA3, GC, GCK, GCLM, GDF15, GDF2, GFAP, GH1, GIP, GJA1, GNAQ, GNB1,
GNGT1, GPC6, GRAP2, GRB2, GRK2, GRPR, GSK3B, GSN, GSTA1, GSTP1, H2AX, HAS2, HBB, HBEGF, HBG1, HBP1, HCK, HCRTR1, HCRTR2, HDAC6, HGF, HIF1A, HMGB1, HMOX1, HNRNPA1,
HNRNPD, HRAS, HRH1, HRH4, HSD11B1, HSD3B1, HSD3B2, HSF4, HSPA8, HSPB1, HSPB2, HTATIP2, HTR3A, HTRA2, ICAM1, ICAM3, IDO1, IFN1@, IFNAR1, IFNB1, IFNG, IFNL2, IGF1, IGF1R, IGF2,
IGFBP4, IGFBP6, IKBKB, IKBKG, IL10, IL11, IL12B, IL13, IL17A, IL17RA, IL17RD, IL18, IL1A, IL1B, IL2, IL20, IL22, IL23A, IL24, IL25, IL27, IL32, IL4, IL6, IL6ST,
ING4, INHBA, IRAK1, IRAK3, IRF3, ITGA2, ITGA4, ITGA5, ITGAM, ITGAV, ITGB1, ITGB2, ITGB3, ITGB6, ITGB8, ITPR1, IVL, JAK2, JUN, KAT2B, KAT5, KCNB1, KDR, KISS1, KLK1,
KNG1, KRAS, KRT8, LAG3, LAIR1, LAX1, LBP, LEP, LGALS1, LGALS3BP, LGALS7, LMNB1, LRP1, MAFA, MAP2K1, MAP2K2, MAP2K3, MAP2K4, MAP2K6, MAP2K7, MAP3K10, MAP3K11, MAP3K20, MAP3K4, MAP3K5,
MAP3K7, MAP3K8, MAPK1, MAPK11, MAPK12, MAPK13, MAPK14, MAPK3, MAPK8, MAPKAPK2, MAPKAPK5, MC1R, MCL1, MDM2, MEF2A, MEF2C, MEFV, MET, MIF, MIR10B, MIR140, MIR155HG, MIR17, MIR20A, MIR22,
MIR27A, MIR34C, MITF, MMP1, MMP13, MMP14, MMP2, MMP3, MMP9, MSH2, MST1, MSTN, MTDH, MTOR, MUC2, MUC4, MUC5AC, MUC5B, MUC8, MYB, MYC, MYD88, MYL1, MYLK, MYOC,
NAMPT, NCK1, NCOA2, NDRG2, NET1, NFAT5, NFATC1, NFE2L2, NFKB1, NFKBIA, NGFR, NKX2-1, NOS2, NOS3, NOTCH3, NOX1, NOX4, NQO1, NR1I2, NR1I3, NR2C2, NR3C1, NTS, NUDC, OCLN,
ODC1, OPRK1, OSM, P2RX7, P2RY2, P2RY6, PAK1, PAK2, PAK6, PARG, PBK, PDCD1, PDX1, PDZK1IP1, PELI3, PF4, PF4V1, PHLPP1, PHLPP2, PIGR, PIK3CA, PIK3CG, PIK3R1, PKD1, PKN1,
PLA2G4A, PLA2G6, PLA2G7, PLAT, PLAU, PLAUR, PLCG2, PLD1, PLD2, PLG, PLK1, PLK3, PML, PNPLA8, POU1F1, POU2F1, POU5F1, PPARG, PPARGC1A, PPM1B, PPM1D, PPP1CA, PPP1R14A, PPP2CA, PRDX1,
PRDX6, PRKAA1, PRKAB1, PRKACA, PRKCA, PRKCB, PRKCD, PRKCE, PRKCH, PRKCZ, PRKD1, PRKD2, PRKD3, PRMT1, PSEN2, PSMD1, PSMD10, PTAFR, PTEN, PTGER2, PTGER4, PTGIS, PTGS2, PTK2, PTK2B,
PTN, PTPN11, RAB7A, RAC1, RAF1, RAP1A, RAPGEF3, RAPGEF4, RASEF, RASSF1, RB1, RBPJ, RECK, RELA, REN, RETN, REXO1, RHOA, RHOB, RHOC, RIGI, RIPK1, RIT1, RIT2, ROCK1,
ROCK2, RPS19, RPS6KA5, RPS6KB1, RUNX2, S100A11, S100A12, S100A4, S100A6, S100A8, S100A9, S1PR2, SAA1, SCARB1, SCNN1A, SELE, SELENON, SELL, SEMA3A, SERPINC1, SERPINE1, SFPQ, SIRT1, SLC16A1, SLC2A4,
SLC6A2, SLC6A4, SLC9A1, SMAD1, SMAD2, SMAD3, SMAD4, SMAD5, SMAD7, SMN1, SMN2, SMPD1, SMPD2, SMPD3, SNAI1, SOCS1, SOCS3, SOD1, SOS1, SOX9, SP1, SP3, SPAG9, SPHK1, SPI1,
SPP1, SRC, SREBF1, SRP72, SST, STAT1, STAT3, STAT6, STK3, SUB1, SUMO2, SUMO3, SYK, TAB1, TAOK1, TAOK2, TERT, TGFB1, TGFB2, TGFBR1, THBS1, TIMP1, TIMP2, TJP1, TLR2,
TLR3, TLR4, TLR5, TNC, TNF, TNFRSF10A, TNFRSF10B, TNFRSF11A, TNFRSF11B, TNFRSF1A, TNFRSF8, TNFRSF9, TNFSF10, TNFSF11, TNFSF13B, TNFSF9, TNS1, TP53, TP63, TP73, TRAF2, TRAF6, TRIO, TRPM7, TSLP,
TXNIP, TYR, UCP2, ULBP2, UTS2, VCAM1, VCAN, VCL, VDR, VEGFA, VEGFC, VTN, VWF, WNT4, WNT5A, XIAP, YWHAE, YWHAZ, ZAP70, ZFP36, ZNHIT1
